FadR/IclR
Escherichia coli K-12, iModulonDB, PRECISE 278

Regulator: FadR or IclR
Function: Fatty acid degradation
Category: Miscellaneous Metabolism
Method: independent component analysis of RNA-seq profiles; genes with weights of opposite sign move in opposite directions

Genes (13):
- fadR (DNA-binding transcriptional dual regulator FadR): weight -0.322
- fadE (acyl-CoA dehydrogenase): weight +0.231
- fadB (multifunctional enoyl-CoA hydratase, 3-hydroxyacyl-CoA epimerase, Delta(3)-cis- Delta(2)-trans-enoyl-CoA isomerase, L-3-hydroxyacyl-CoA dehydrogenase): weight +0.210
- fadA (3-ketoacyl-CoA thiolase): weight +0.193
- fadM (long-chain acyl-CoA thioesterase FadM): weight +0.173
- fadI (3-ketoacyl-CoA thiolase FadI): weight +0.163
- fadJ (multifunctional 3-hydroxyacyl-CoA dehydrogenase/3-hydroxyacyl-CoA epimerase/enoyl-CoA hydratase FadJ): weight +0.161
- borD (prophage lipoprotein BorD): weight -0.143
- fadH (2,4-dienoyl-CoA reductase): weight +0.134
- fabA (beta-hydroxyacyl-acyl carrier protein dehydratase/isomerase): weight -0.133
- fabR (DNA-binding transcriptional repressor FabR): weight +0.112
- fliQ (flagellar biosynthesis protein FliQ): weight -0.084
- aceA (isocitrate lyase): weight +0.084
